# phosphoglycerate dehydrogenase activity

Organism: Homo sapiens
Source: Gene Ontology annotations
Aspect: molecular function
Evidence codes: IBA biological aspect of ancestor; IEA electronic annotation; IMP mutant phenotype; TAS traceable author statement

Catalysis of the reaction: 3-phosphoglycerate + NAD+ = 3-phosphohydroxypyruvate + NADH + H+.

Genes annotated directly (1):
- PHGDH (phosphoglycerate dehydrogenase): enables, IMP PMID:33758422; TAS PMID:8758134; IEA; IBA

Identifier: GO:0004617
Parent terms: is a oxidoreductase activity, acting on the CH-OH group of donors, NAD or NADP as acceptor
